# Alkaptonuria

Organism: Homo sapiens
Source: PathWhiz, Enrichment Map gene sets

Genes (16):
ALDH3A1, GSTZ1, FAH, DBH, ADH1A, HGD, PNMT, AOC1, DCT, COMT, TYR, MIF, DDC, MAOA, HAAO, GOT1

Identifier: PW000180
